Organism: Rattus norvegicus
Source: Rat Genome Database Pathway Ontology annotations
Evidence codes: ISO sequence orthology

Genes annotated directly: ISO from SMPDB (6):
- Abcb1a (ATP binding cassette subfamily B member 1A)
- Cyp2c6 (cytochrome P450, family 2, subfamily C, polypeptide 6)
- Cyp2d4 (cytochrome P450, family 2, subfamily d, polypeptide 4)
- Cyp3a2 (cytochrome P450, family 3, subfamily a, polypeptide 2)
- Slc6a2 (solute carrier family 6 member 2)
- Slc6a4 (solute carrier family 6 member 4)

Pathway: venlafaxine pharmacokinetics pathway
The pathway of processing - absorption, distribution, metabolism or elimination - of venlafaxine. Genetic variations can result in changes in the availability of the drug.
Identifier: PW:0002474
Parent terms: is a venlafaxine drug pathway
